Organism: Homo sapiens
Source: Gene Ontology annotations
Aspect: molecular function
Evidence codes: IBA biological aspect of ancestor; IDA direct assay; IEA electronic annotation; ISS sequence or structural similarity; NAS non-traceable author statement; TAS traceable author statement

Genes annotated directly (9):
- TREM2: contributes to, IDA (part of T cell activation via T cell receptor contact with antigen bound to MHC molecule on antigen presenting cell; part of semaphorin-plexin signaling pathway; occurs in dendritic cell; occurs in plasma membrane; has input TYROBP) PMID:16715077 | enables, IEA
- PLXNA1 (plexin A1): contributes to, IDA (part of T cell activation via T cell receptor contact with antigen bound to MHC molecule on antigen presenting cell; part of semaphorin-plexin signaling pathway; occurs in dendritic cell; occurs in plasma membrane; has input TYROBP) PMID:16715077 | enables, TAS PMID:10520995; IEA
- MET: enables, IEA
- PLXNC1 (plexin C1): enables, IEA; IBA
- NRP2 (neuropilin 2): enables, NAS PMID:11112349; NAS PMID:19909241; IEA; IBA
- NRP1 (neuropilin 1): enables, NAS PMID:19909241; IEA; IBA
- PLXNB1 (plexin B1): enables, TAS PMID:10520995; IDA PMID:19843518; IEA; ISS (occurs in osteoblast; has input SEMA4D); 1 more
- PLXNA4 (plexin A4): enables, IEA; IBA
- PLXNB3 (plexin B3): enables, IDA PMID:15218527; IEA; IBA

Genes annotated directly: enables, IEA; ISS; IBA (4):
PLXNA2, PLXNA3, PLXNB2, PLXND1

GO term: semaphorin receptor activity
Combining with a semaphorin, and transmitting the signal from one side of the membrane to the other to initiate a change in cell activity.
Identifier: GO:0017154
Parent terms: is a transmembrane signaling receptor activity
